Organism: Homo sapiens
Source: ScType database
Tissue: Hippocampus

Expressed markers (20):
- PRDM16 (PR/SET domain 16)
- AGT (angiotensinogen)
- ID4 (inhibitor of DNA binding 4)
- CMTM5 (CKLF like MARVEL transmembrane domain containing 5)
- BMPR1B (bone morphogenetic protein receptor type 1B)
- ACOT11 (acyl-CoA thioesterase 11)
- MLC1 (modulator of VRAC current 1)
- EZR (ezrin)
- F3 (coagulation factor III, tissue factor)
- ACSBG1 (acyl-CoA synthetase bubblegum family member 1)
- SOX9 (SRY-box transcription factor 9)
- GLI3 (GLI family zinc finger 3)
- S100A1 (S100 calcium binding protein A1)
- SLC6A11 (solute carrier family 6 member 11)
- FAM20A (FAM20A golgi associated secretory pathway pseudokinase)
- SDC4 (syndecan 4)
- SLC39A12 (solute carrier family 39 member 12)
- AQP4 (aquaporin 4)
- HSD11B1 (hydroxysteroid 11-beta dehydrogenase 1)
- RORB (RAR related orphan receptor B)

Cell type: Agt Astrocytes, Hippocampus
